PMC3847915-ec-02-225.nxml--Up-regulated Probesets
Homo sapiens, Enrichr library Rummagene signatures

Study: PMC3847915
Set type: gene sets mined from supplementary tables of open-access papers
Resource: https://rummagene.com/

Labelled up (15):
ABCA6, CLU, COL14A1, GPC6, HOXA10, HOXA11, HOXA9, HOXC6, IL13RA2, PCP4, SCARA3, SLC6A15, SPON1, TBX5, ZIC1
